Organism: Mus musculus
Source: Enrichr library Allen Brain Atlas 10x scRNA 2021
Set type: marker genes of a cell type
Resource: https://portal.brain-map.org/

Up-regulated or higher (103):
Dcaf5 Tmem255a Nexmif Xist Rpl31 Map2k6 Camkmt Rps18-ps6 Adamts2 Rchy1 Crocc Ipo11 Diaph1 Kndc1 Ccdc85b Rps6ka5 Sypl1 Inafm2 Bcr Klf8 Ccdc71l A830031A19Rik Upf2 Zfp932 Pou2f1
Smc5 Mamld1 Wdr6 Ap3b2 Tox2 Nab1 4833439L19Rik Ranbp9 Zmym1 Cfap54 Stk39 Ipo5 Unc5a Plxnc1 Psmb2 Fam117b Rab8b Akap13 Wscd2 Itga4 Prr14l Tia1 Hap1 Ccnd1 Ksr1
Mmaa Lrrn2 Pip4k2a Kdm6a Kpnb1 Senp7 Coq8b Stk3 Rab39a Fbn2 Phip Ndn Efnb2 Lifr Slc25a17 Rpl23a Polr1a Slc6a15 Rspo3 Trim17 Marchf3 Hnrnpll Zbtb11 Socs2 Fam234b
Zfp831 Cpd Arhgef28 Phc2 Tpbg Trpc1 Mblac2 Paqr9 Eif2b3 Uhrf2 Ar Rhot1 Inpp5b Slc24a4 Acvr2a Fndc4 Cdc73 Yeats2 Slc50a1 Doc2b Elavl1 Gmds Jazf1 Shtn1 Kpna4
Pacrg Tug1 Snx12

Down-regulated or lower (10):
Ncald Cdh10 Hdac9 Etl4 Ablim1 Nsg1 Mef2c Robo2 Rapgef4 Cap2

Gene set: Mouse 271 ProS
